# S-nitrosoglutathione reductase (NADH) activity

Organism: Macaca mulatta
Source: Gene Ontology annotations
Aspect: molecular function
Evidence codes: IEA electronic annotation

Catalysis of the reaction: S-nitrosoglutathione + NADH + H+ = S-(hydroxysulfenamide)glutathione + NAD+.

Genes annotated directly (2):
- ADH5 (alcohol dehydrogenase 5 (class III), chi polypeptide): enables, IEA
- AKR1A1 (aldo-keto reductase family 1 member A1): enables, IEA

Identifier: GO:0080007
Parent terms: is a oxidoreductase activity, acting on the CH-OH group of donors, NAD or NADP as acceptor
